Organism: Homo sapiens
Source: ChEA3 tissue library, osteoblast
Content: genes co-expressed with the factor in samples of this tissue

Co-expressed genes (300):
BRF2 RRAGA ZSCAN12P1 SCAMP3 ARMCX6 CTC-429P9.4 AC006116.27 SRPRB EFNA4 TALDO1 YRDC AHSA1 B4GALNT1 MON1A SLC35C1 HSD3B2 HSPH1 CHMP7 SLC27A4 NKAPL RDH8 MLLT11 ZNF416 TNFSF9 ISG20L2
NKRF RPSAP70 ICAM3 SELENOS OSGIN1 DNAJA4 PACC1 SMCO4 ELOVL1 POLR3H STRAP AKR1B10 DOK2 FASTKD5 SNURF TPD52L2 ZNF830 NAA60 FAM27B PRDX1 RP11-529K1.3 EI24 MARS2 E2F3 SRXN1
PPP1R8 PHF23 RP11-73M18.2 HBEGF NUFIP1 ZNF285BP TOLLIP PGD MAFG ELAC1 GSPT2 PSMC2 OLFM2 VSTM4 ABTB3 PLEKHB2 PJA1 MUL1 RHOG TEX261 AIMP2 ATP5MF-PTCD1 TSPAN7 YKT6 POPDC3
ATP6V0E1 DCTD TTC4 NHLRC1 RHOC SH3PXD2B CHST10 H3P6 PSKH1 MIEF1 FAM32A COPS7A TOB2P1 TRIM16 OTUD7A PLBD1 CCNJL CSTB ZNF30 DEGS1 RP11-989E6.13 METTL13 EIF1 MAPKAPK2 ARMC7
REP15 HENMT1 FCF1P2 PITHD1 SLC35A4 PREB NME1-NME2 DNAJB1 ZNF469 PTCHD3P1 TNFRSF10A KRT8P12 RP11-281O15.7 RP11-343C2.11 AC002398.9 SH3KBP1 RUNX3 VAX2 DCAF12 CHTF8 PANX2 ZNF222 SLC38A12 CD93 EDA
TFCP2 DNAJB11 RPL23AP53 ST6GALNAC4 C17orf100 CHORDC1 JADE3 RP11-874G11.1 CBR1 KCTD5 RPP25 CCNE1 BAG3 CTA-253N17.1 ATP6V1G1 PCYT1A ZNF670 PAPOLB VPS4A WBP1LP2 SNX12 SNAPC2 PEG3 TMEM109 CTD-2561J22.2
SLC35A2 IQSEC3 ARPC4 BX842568.4 PIR CD276 ZNF625-ZNF20 CTC-756D1.1 RIOX2 CREB3L1 MSC CFAP90 ARL4D YWHAG HM13 KCNE4 SLC35B1 RAB7A RP11-163O19.8 NRL SLC25A1P5 TOMM40L NCOA5 AP000275.65 BAK1
PINX1 KRT10-AS1 NETO2 NKIRAS2 R3HDM4 CERS2 COL5A3 BPGM CH507-9B2.1 RNF14 NRBP1 GADD45G ZC3HC1 KCNF1 MPV17L2 EIF3J CHST1 ZNF815P B4GALT3 BASP1 IPO13 GORASP2 TUBB2A MMP12 ENPEP
CTD-2616J11.11 TSLP BCL11B DDX31 SCAMP2 ARF1 AAR2 POLR3D GAREM2 KRCC1 EXO5 IL17D DOLPP1 PPP2CB TRIM16L AC112497.1 SLC61A1 SLC39A7 CDR2L ARF4 G6PD BCL11A SLC52A2 SNAI2 RP11-395C3.1
FAM222A RP11-49K24.6 TRIP4 TPRG1L SEPHS2 SMG8 UBE2QL1 ZDHHC5 PIGW SHANK3 TBC1D13 RABIF STMP1 NQO1 INO80B-WBP1 PKP1 M6PR YIF1B TDP2 NUDT10 CFAP157 OGFOD1 DPP3 WNK3 MAPKAP1
MRFAP1 MTNAP1 YIPF1 OSBPL11 HSPE1-MOB4 DYNC1LI1 GTF2E2 NFATC2 RGS3 IL1RN RAB7B KDM8 ZNF878 ZDHHC18 GRB2 TGIF2-RAB5IF DESI1 SERP1 TREML3P NIPA2 CCR1 PBDC1 PEA15 CHMP6 MPHOSPH10
EN1 CFAP184 RP4-730K3.3 ARPC2 BX842568.2 SDAD1 LORICRIN ABHD6 TRMT61A ZNF271P RHOQP2 NAPA RPL39P36 NKIRAS1 SLC25A15 LANCL3 RIOK1 TSSK5P RP11-357K9.2 PHLDA2 PNMA6A GPC1 KRTAP21-2 UBASH3B SLC25A20

Transcription factor: CENPBD1 (CENPB DNA-binding domain containing 1, pseudogene)
